Organism: Mus musculus
Source: miEAA, NPInter mature

microRNAs (12):
mmu-miR-7a-1-3p mmu-miR-763 mmu-miR-1905 mmu-miR-495-3p mmu-miR-455-3p mmu-miR-200b-3p mmu-miR-1192 mmu-miR-429-3p mmu-miR-6240 mmu-miR-376c-3p mmu-miR-200c-3p mmu-miR-1963

microRNA set: Zfp516
